Organism: Homo sapiens
Source: DISEASES (Jensen lab), experiments channel; confidence from 1 to 5
Further genes annotated only to more specific terms: 467

Genes annotated directly (3):
- AP1G1 (adaptor related protein complex 1 subunit gamma 1): confidence 1, TIGA
- MARVELD3 (MARVEL domain containing 3): confidence 1, TIGA
- PHLPP2 (PH domain and leucine rich repeat protein phosphatase 2): confidence 1, TIGA

Genes annotated directly: confidence 2, TIGA (5):
- TAP1 (transporter 1, ATP binding cassette subfamily B member)
- TAP2 (transporter 2, ATP binding cassette subfamily B member)
- HLA-DMB (major histocompatibility complex, class II, DM beta)
- PSMB8 (proteasome 20S subunit beta 8)
- PSMB9 (proteasome 20S subunit beta 9)

Term: kidney disease
A urinary system disease that is located in the kidney.
Identifier: DOID:557
Synonyms: impaired renal function disease; kidney diseases; KIDNEY DISORDER; KIDNEY DYSFUNCTION; nephropathy; renal disease
Parent terms: is a urinary system disease
Child terms with annotated genes: kidney failure (154); nephritis (204); granulomatosis with polyangiitis (6); proteinuria (29); nephrolithiasis (79); Glomerular Diseases (204); Kidney Neoplasms (42)
